MP_ABNORMAL_SPIRAL_LIGAMENT_FIBROCYTE_MORPHOLOGY
Mus musculus, MSigDB 2026.2.Mm, Mammalian Phenotype Ontology

any structural anomaly in the four types of fibrocytes (types I, II , III and IV) that constitute the spiral ligament

Exact source: MP:0004292

Members (16):
- Slc4a7 (solute carrier family 4, sodium bicarbonate cotransporter, member 7)
- Slc12a6 (solute carrier family 12, member 6)
- Slc26a4 (solute carrier family 26, member 4)
- Ndp (Norrie disease (pseudoglioma) (human))
- Slc7a8 (solute carrier family 7 (cationic amino acid transporter, y+ system), member 8)
- Man2b1 (mannosidase 2, alpha B1)
- Ldhb (lactate dehydrogenase B)
- Grid1 (glutamate receptor, ionotropic, delta 1)
- Atp6v1b1 (ATPase, H+ transporting, lysosomal V1 subunit B1)
- Gabra5 (gamma-aminobutyric acid type A receptor subunit alpha 5)
- Gabrb2 (gamma-aminobutyric acid type A receptor subunit beta 2)
- Slc12a2 (solute carrier family 12, member 2)
- Slc4a11 (solute carrier family 4, sodium bicarbonate transporter-like, member 11)
- Pou3f4 (POU domain, class 3, transcription factor 4)
- Gabrb3 (GABRB3, gamma-aminobutyric acid type A receptor subunit beta 3)
- Otos (otospiralin)
